Organism: Homo sapiens
Source: GenCC gene-disease validity submissions

Genes (1):
- NPHS1 (NPHS1 adhesion molecule, nephrin): definitive (autosomal recessive, ClinGen) PMID:9660941 PMID:9915943; strong (autosomal recessive, Labcorp Genetics (formerly Invitae)) PMID:10577936 PMID:11317351; definitive (autosomal recessive, Myriad Women's Health); supportive (autosomal recessive, Orphanet) PMID:9660941; 3 more

Disease: congenital nephrotic syndrome, Finnish type
Identifier: MONDO:0009732
